retrograde transport, plasma membrane to Golgi
Sus scrofa, Gene Ontology annotations

The directed movement of substances from the plasma membrane back to the trans-Golgi network, mediated by vesicles.

Identifier: GO:0035526
Parent terms: is a vesicle-mediated transport
Aspect: biological process
Evidence codes: IEA electronic annotation

Genes annotated directly (2):
- RAB43 (RAB43, member RAS oncogene family): involved in, IEA
- USP6NL (USP6 N-terminal like): involved in, IEA
